Organism: Homo sapiens
Source: Harmonizome dataset Allen Brain Atlas Prenatal Human Brain Tissue Gene Expression Profiles
Set type: tissue
Association: gene-tissue associations by differential expression of gene across tissues
Measurement: gene expression by microarray

High expression (1643):
POTEE, BTBD18, STEAP4, IFNL3, GKN2, RIMOC1, ZC3H12A, ZNF266, HOXD9, SRPK3, EML6, PREX1, SRSF11, DENND4A, ARPIN, MGC34800, ADGRD2, CBLB, PCDHGB7, MSANTD4, ZNF37BP, CREB3L3, ZNF217, PUS10, WDPCP,
MTCL2, ZNF484, MYEOV, ZNF449, PWWP2A, NCF1C, FMN1, MYORG, LARP7, NAT2, LGALS13, FOXD2-AS1, IPO5P1, UBR5, CLSPN, TSPAN5, KMT5C, ZBTB1, GINS1, GAS1, TMED5, MOB1B, LOC286359, LATS1, LMTK2,
PCDHGA8, RMND1, MGC70870, NEK9, SLC9A3, ZMYM6, MCCC2, PRPF40A, GUSBP2, MAP4K5, SLC12A8, NAA16, WDFY3, MTNAP1, LINC01556, APOBEC3D, ZSCAN4, MS4A12, FAM76B, LMOD2, ZNF621, RPL30, HAUS6, ZBTB6, CBARP,
ZNF875, GPR31, RPL39, MOV10L1, PHF20L1, ZBTB5, SYDE1, ELMO3, TMEM200C, HNRNPA3, YES1, LUC7L3, GTPBP8, LOC253842, TAF8, OR5T2, NBEAL1, USP3, TMEM33, MIER1, SON, NLRP14, FAM111B, SPATA9, ZYX,
ZFR, CDK18, SNRPE, GRK7, ATF7IP2, GCG, CCDC14, CCDC144A, C1GALT1C1, NSL1, TOPBP1, FAM223A, NACAD, SEPTIN9, GOLGA4, OR2AG1, HNRNPDL, METTL15, ZNF292, SSR4P1, ZSCAN12P1, FOXF2, LOC441454, KCTD9, NUP155,
ZFX, RNF17, FLJ44635, PFN4, RBM27, PYY, HNRNPA1L2, ZNF70, CHRND, LOC100132977, DDX55, LINC00305, CCDC152, SLC35G4, SMA4, TAS2R4, CHD9, BLID, STARD6, PRPF38B, DMC1, CPA3, C3orf38, CHD1, ZNF225,
ZNF587, SMC3, SIRT1, ZBTB40, IGF2BP3, MTF2, RESF1, PHF6, C16orf86, PGBD1, SLF1, TPT1, SPIRE1, VCAN, CEP152, RFFL, ATAD2, PHF8, BAZ2B, DAAM2, ZNF654, IL25, DIAPH2, PLS1, RAB5B,
SPATA31E1, SPOPL, TMTC4, APOBEC3H, DDX60, EXT2, DUBR, CEP128, SLC15A2, ERGIC2, DOCK7, H4C6, ZMAT1, ACVR2B, CDCA2, ITPRIP, USP13, PAG1, KATNBL1, SREK1, ACTL6A, DAPK3, IGKV1D-8, NUDT19, STAG1,
ARFGAP1, ZC3H11A, TMEM31, DMTF1, LCE3B, DYRK1A, WDR45B, ZNF436, USP44, VCPIP1, FAM89B, PLAGL1, ZFP69, SPRTN, KPNA5, ZNF334, RPS17, STON1-GTF2A1L, SLC29A4P1, RBM39, FLJ25758, RLN1, GNAI3, TOP1, SLC25A16,
IL18RAP, XKR5, ZRANB1, BCLAF1, ITGAV, PELI2, ZXDC, DENND6A, RLIM, ZNF12, OR1A2, LARS2, LYG2, TNIP1, ISLR2, GUSBP11, PRAP1, RAET1E, TXLNG, MAMDC2, NOSTRIN, SSX2IP, FBXO11, LOC100127886, LIN54,
MPHOSPH9, BTNL8, SGO2, CAPN9, HNRNPA3P1, ZNF766, DNM1P46, HNRNPCL1, CPO, RHOBTB3, KMT2A, NOD1, GPR137C, RPS23, PNPLA5, TMEM260, ENPP3, FAM171B, TRPM7, ZNF253, TFB2M, TRIM64B, NKTR, ERCC6L2, RNASE9,
GUSBP1, ZNF83, POTEJ, TTC14, TMF1, CEP120, PGBD3, KMT2C, ATAD2B, PMAIP1, ZNF100, FAM114A2, TMPRSS5, LOC439933, TAF5L, ZNF566, MASTL, TRAPPC8, ABCD3, OR4C11, ZNF180, COPB1, MIOX, TTTY7, LOC730268,
SLC10A7, UBA6, PLAG1, ZNF107, USP38, NAP1L1, ASH1L, TPTEP1, CLK4, LLPH, ZNF268, LOC100130691, PREX2, KIF7, IL17F, H2BC21, OR2M3, ALPI, VEGFA, G6PC3, BRWD1, NFXL1, TMPO, KRABD5, SLC6A3,
ACSM3, OR7E5P, LIMD2, ZNF518A, HMGN3, XPOT, FOXG1, ATP6V1G3, CEP97, USP33, SIM2, ANKRD19P, SRSF6, PNISR, RSBN1, EPHA5, TMBIM4, TTLL10, ST8SIA4, SNORD14E, ELF2, ZCCHC4, MIS12, ARL14EP, ARID2,
CNGA3, NAA15, AGO3, PEX16, CTBP2, MIB1, TAF7L, CWF19L2, TPT1P9, PHIP, ANXA9, TNRC6A, LOC727916, OVCH2, DIAPH3, LOC340085, DNAJB8, RPL21P44, AXDND1, ADNP, SLCO5A1, SEC24B, PLEKHA5, SLC25A30, NOL8,
ABRAXAS1, PHF14, OR8D2, ZNF26, WASHC4, ICE1, ARHGAP5, LCA5, LOC100130700, BTG1, INE1, HNMT, DDX59, SRP72, OTOS, RPL31, CEP350, EFHB, HELB, PKD2L1, SCYL2, REDIC1, RALGAPA2, TNP1, BLOC1S5,
IGF2BP2, PGAP1, IGF2BP1, SLU7, CPAP, MOCOS, CLTRN, PLXNB3, KLK4, OR10Q1, LIN28B, FAM133B, PRP4K, PPP2R1B, RO60, PTPN4, TEX46, CARD18, EPB41L5, TNPO1, PSMA1, UGGT2, MSH2, PAXBP1, ZNF606,
LARP4, CCAR1, KIFBP, EBF2, UXT, ZNF35, METTL25, DEFB124, GATC, IQGAP2, RAD51B, FRMD4B, ARHGAP11A, FKTN, RLN2, ROCK1, HOPX, CGB5, RAVER2, SMNDC1, TIA1, PRSS50, SLC4A7, CCR2, SCRT2,
SERPINB3, CCDC138, SCML1, SLC35A2, WIPF1, LOC728470, ZNF791, RSRC2, PIK3C3, AIDA, PRIMPOL, LOC100131360, TFE3, ZNF280D, SLAIN2, ASAP2, ANP32E, HELT, HSPBAP1, SEPTIN11, THUMPD2, METTL18, C9orf163, MORC3, ZNF439,
RFX7, NAB1, MIS18BP1, AIRE, RNF20, QSER1, CCNK, ZNF230, CEP83-DT, AK3, OTUD6B, ING1, CENATAC, WDCP, ICE2, PIK3C2A, GABPA, NUP98, KTN1, CCDC171, ELK4, IRAK4, TDP2, FTSJ3, CEP85L,
GMCL1, OR2A12, ADGRL2, LOC100132705, NHSL2, ERI1, SMAD9, ZNF37A, YTHDF2, SLC12A2, DPF2, YY2, ELOVL2, ANP32B, SLC16A9, PARPBP, USP9Y, TMEM273, LOC90246, PCDHAC1, TAF1B, DENND4C, PPP2R5E, SPTBN2, KIN,
PLS3, EYA3, LOXL4, PCK1, ZNF833P, WDR90, PRKD1, CLK1, STEEP1, SYNJ2BP, N4BP1, SMC6, SLC25A44, PHF5A, ACTR6, CDK19, MGME1, FBXL9P, PCDHGA12, BAZ1A, ZFC3H1, ASPM, CERS5, AGBL2, DYTN,
OSBPL8, PRKDC, METAP2, MRPL39, SENP8, LIN52, KLHL24, PROKR2, NAF1, ESF1, HESX1, DCAF16, PRAMEF7, MALAT1, KALRN, UVSSA, RBM25, ANAPC4, ATP6V1G1, PSMA4, ZNF526, GALNT6, RANBP2, OR51F1, MUL1,
SERP1, MIR17HG, MTARC1, DUS4L, SH3TC1, FAM225B, CENPC, PI4K2B, NT5C3A, HNRNPA1, UBA5, STON1, DENND1B, RAB12, LINC02915, ZBTB26, EVA1C, LINC00307, OR9Q2, LEPROT, ZNF322P1, MTR, HMGB1P1, ZNF44, TMX1,
SCAND3, FOXO3, APC, H3C8, NPHP3, MLLT10, ZNF205-AS1, DHX15, ANGEL2, COBLL1, LOC283861, LOC100506282, TPT1P4, DICER1, LOC646127, LOC100129917, SOX4, BRIP1, EXOSC3, GUSBP3, BIRC2, MAPK14, TATDN1, MARK1, CCDC88A,
FZD7, RPL26, G2E3, ELMOD3, DNAH11, MZB1, CLMB, DNA2, SHCBP1, EMCN, WEE2-AS1, SERF1B, CRBN, CFAP58, CT55, NSA2, PPM1A, CTAGE10P, CHM, XIRP2, HSD17B11, TPPP2, SRRM1, KMT2E, ZNF441,
ZNF234, TRIM71, IVNS1ABP, PIP5K1A, ATF7, RCN2, TLK2, JRKL, ANKRD31, TRIM33, HLTF, ABHD3, SRSF3, IDE, PPFIA1, SRP9, FMR1, CP, RNF111, ZNF501, EFR3B, RAD1, FNBP1L, EIF1AX, DNAJC15,
PRKY, ZMYM1, NHS, MCM10, COL14A1, LINC01249, MOGAT2, PPP6R3, ZC3H8, LOC401805, ERVW-1, UBXN4, KRT16P2, MRC2, GXYLT1, ESCO1, MARCHF7, EXOC5, DBF4, ZNF644, RPL23, HHEX, ZNF184, NLRC4, LRRC58,
CA12, CTBP2P4, SYCP1, TMC3, TOB2P1, STYX, ARFIP1, SENP6, TRIM23, CUL4B, STK4, KNL1, IRAK3, MIS18A, ZNF823, ZSWIM9, VBP1, ARGLU1, SPTLC3, PLAT, SELP, KLHL7, ZNF302, CAND1, AASDH,
GEN1, SPDYE2B, THAP12, MRPL50, PUS7, CELA1, CNOT6L, KDM5B, SLC60A2, MEOX1, SYNE2, C8orf58, LOC493754, ACADM, KDM6A, PAPPA2, RPL36A, USP8, SPANXA2-OT1, CRIPT, FBXO47, CCNA2, ZIM2, ZFY, XIST,
H4C1, ANKRD49, LIAS, TSPEAR-AS2, OR13J1, ZNF214, SRSF7, REST, HIBCH, PIGG, CDKN2AIP, PDE10A, ZNHIT6, DPY19L1, NEUROG2, FOXR2, HAUS3, ARHGAP11B, RGCC, SETX, LYPLA1, CCDC186, LOC644083, USP40, FANCB,
MYO6, RAB3GAP2, MRPL1, TLR3, TEX101, CLEC2D, LTBP3, CMTM2, H4C5, SLC13A5, PCDHB18P, CNOT7, NKAIN3, GLI4, LOC389765, PPP1R12A, PTPN12, MBTD1, ZNF135, AK7, CORO1C, CDR1, FES, SRSF1, PDS5A,
CCNT2, RBMXL3, SLC26A10P, ABCC9, LOC114224, NEMP1, DBR1, PTBP2, OGT, CYGB, NUP93, SIGLEC15, ZNF182, H1-1, ARHGAP21, RECQL, UCP1, DHRS4, USP37, FGD3, KRTAP9-3, XRCC4, OXR1, DDX3Y, TPTE2P6,
FAM182A, DBF4B, LOC81691, CCDC174, STX2, TULP3, UBA2, ADAT2, SPATA22, HPS6, KLRD1, DMRTA2, DARS1, PARP14, LRRCC1, YAE1, HEG1, NDUFS4, RPA4, STAG2, DMXL1, MEGF10, STX16, SMARCA5, CREB5,
MAD2L1, CD164, E2F3, GLI2, FAM120C, MST1R, EXOSC9, HJURP, USP1, HLA-DQA1, HAUS1, ZNF326, GEM, MSH6, PLAC8, XPO1, HAT1, G3BP1, E2F7, RAB30, ANKRD20A9P, AKAP3, KLHL28, ZNF559, NDC80,
HBS1L, NEK4, UBTD2, PIAS2, AMMECR1, TMEM87A, ANKRD10, HTATSF1, RBM34, SMARCAD1, ACSBG1, ADGRF5P2, RPS27L, RIF1, RBM33, RNF148, KIF14, ZMYND11, ZCCHC10, SEC22B, SNX13, TRMT13, WSB1, CCDC88C, LRRC17,
TTN, ZNF322, EVC2, SPRED1, SEC23A, SAMD4A, WDR36, SACM1L, HNRNPU, C21orf58, ZSWIM8, EPC2, DNAJB14, GINS2, EIF2AK2, ARHGAP19, ZNF608, RGPD4, NUF2, CDCA8, GRK2, TRPC6, SCUBE1, PPIG, CLEC10A,
SGO1, MOXD1, CARD6, APLP1, CCM2L, SRSF10, LOC100130171, MS4A13, TEX36-AS1, C12orf57, UNC5D, SEPTIN7, ST13P18, EEPD1, WDHD1, APOBEC2, ST13P2, UHMK1, TRIP12, RABGAP1, RBM48, LRGUK, TMEM47, HOOK3, PICSAR,
PBRM1, FGFBP2, TIAL1, CC2D2A, ZNF34, SF1, PALLD, CDKN2A, TMEM39A, CDH26, ANP32BP1, KLHL9, HNRNPA1P33, FAM209A, TCEANC, IL1R2, GPR18, PBK, PCDHA9, PUM2, PHF13, HINT3, FANCM, SLF2, VN1R64P,
DEK, NUP153, CDKL4, BFAR, NANOGNB, STK17A, KCTD9P6, PRKX, SMURF2, FOXN3-AS2, LOC284441, CCSER2, ZNF140, ZNF420, NAA35, ABL1, SCLT1, ORM1, HNRNPH1, LYSMD3, OCLN, PHYKPL, LOC389831, IGDCC3, KIF1B,
OAF, LOC100272217, ARRDC3, ANKRD36B, EPHB4, LINC02901, THUMPD1, TMEM131, TMEM167A, TBX6, TGS1, UPP2, AFM, MACF1, LRRK1, TOGARAM1, IL19, CHD2, LINC00597, CSPP1, RMI2, GALNT7, CASP1, CEP57L1, F3,
RPS24, RTKN2, DPY19L2P2, GCA, ZNF254, NOL10, ZNF578, LIPG, DNAJC11, HPSE2, BCL9, SFT2D2, NMD3, SMCHD1, FAM13A, TAS2R30, PCDHGA2, ARSH, RDX, EIF1AY, PDSS1, RASA2, SPTLC2, ZNF320, TIFA,
HNRNPA1P35, ZNF287, TET1, SLC4A11, UBE2B, EPHX3, WBP11P1, CAAP1, ZNF24, MINPP1, CIRBP, NFE2L2, ANKRD36BP2, ITLN1, SOFU1, PANK1, TENT2, BUB1, NKX3-2, SPDL1, TAS2R46, LOC100288233, C11orf65, RBM22, TEKT5,
ZNF709, MNMIP1, PLRG1, APOBEC4, LDHB, HMGN5, TFAM, NUDT9P1, ZNF669, SMAD5, UBQLNL, RRM2, PGGT1B, DCAF8L2, NOX4, TMEM132B, KLHL40, PTK2, PRDM16, LPCAT1, TRMT112P6, SLC30A6, ASF1A, POTED, SLCO4C1,
BCL10, CARD8, KLF3-AS1, USP12, ZNF229, YJEFN3, ZSCAN5A, KRI1, VNN1, RASA1, MYL6, TBR1, RICTOR, SINHCAF, PLSCR4, PUDP, HUS1B, EXO1, YY1AP1, ZNF692, ERBIN, KIF27, ARID4B, RAG1, CHD1L,
C3orf22, LOC646050, IDI2, ZNF181, RAB41, RAP1A, MDM2, CEP162, RAP2C, RPS15A, C7orf33, RAB3GAP1, PLAC1, MTRFR, NCK1, FGGY, SLC24A5, TSPAN31, LIPE, ZNF702P, GTPBP10, LOC100132658, CD46, TMEM95, MINDY2,
PLA2G3, FIRRM, CCNB1, ITCH, MAML2, FBXO32, PDGFD, SH3BGRL, SANBR, DIP2C, RRM1, FAN1, SNRPEP4, MCM9, CSNK1G3, DRD3, DPEP2, PCSK1, ANKRD13C, ZNF563, CKS1B, ASAH2, ERO1B, SORD, MMADHC,
GOLGA6L9, ZNF614, ITGB8, BCL2L2, C2CD5, MAGEB16, HSPA14, ECT2, GOLIM4, SMIM10, NLGN4Y, BTAF1, SFMBT2, LNPK, EDRF1, CASP7, SUZ12, PJVK, ZFP37, PTBP1, WDR35, EXOSC8, CERS6, CTSE, ZHX1,
LOC100130746, UNQ6494, STXBP4, CCNG2, TFF3, CNTLN, ROBO2, TMEM207, UTP20, MCMBP, SP8, NONO, PPP4R2, ZNF200, ESD, LAMA3, FABP5P3, INIP, SFRP1, C1QTNF3, ATOSA, DPEP3, ZBTB35, HBP1, CENPE,
MRPS30, LCN2, OR10P1, MESD, MRPS18C, APH1B, COL4A5, PRRX1, ZNF876P, UBAC2, HOXC6, PSMD6, TIGD4, NECTIN4, DTX3L, APPL1, TNFSF15, RSF1, KBTBD12, CHMP4C, TFPI2, METTL14, RPL23AP64, S1PR1, PLEKHA3,
UTP23, OARD1, SP4, TRERF1, CNOT1, KY, H2BC13, RPRD1B, MB21D2, DVL2, NKX2-1, PAPOLA, PRPS1L1, USP28, THOC2, TMX3, EPHA3, PPP2R3B, FOLH1B, POU3F3, TMED7, IGFBPL1, CXorf38, E2F8, ZNF451,
CCDC102B, TMEM97, TOPORS, ARRDC4, ITGB6, UBE3A, FKBP10, RPS14, UFL1, CBFB, GGT1, AGGF1, ANP32CP, SLC33A1, TTK, INTU, ZNF525, DOCK11, MNX1, ASB3, MED23, PBX2, RNF19A, ZNF764, CREBRF,
PRRG3, IL20RB, POLR3B, SPIN1, SLFN12L, VANGL1, ATAD5, ADORA2B, CLPX, TPT1P8, ETFRF1, CDK11A, OMA1, TRIP4, POLK, APOL2, CACNA2D4, CENPK, SMIM30, RUFY3, HNRNPA1P60, RPL22, KIAA0825, SLAMF1, PCDH18,
SARNP, GPATCH11, IFI44L, TMEM92, CASP8AP2, OR7D2, TBCK, PDCD7, EIF3A, CSF2RB, LOC100133299, ZCCHC9, CHST3, RINT1, PKN2, YIPF4, PHLDB2, IGIP, ZNF530, GULP1, WBP4, POU3F4, ERCC8, LDB1, NRG4,
COASY, ZNF174, TTC23L, FYTTD1, HYMAI, SPDYE5, HNRNPH3, DCAF10, SEC63, MIX23, DNMT3B, NAPEPLD, MND1, CDC42EP3, MS4A6E, MED17, NUFIP2, RNA28S5, ERLN, PPTC7, GBP7, CACNA1F, OR10A6, H2BC6, MTCL1,
CAVIN4, IFT81, STK3, RPS27, DNAJC9, DNAJC24, CD3D, CDK1, ZNF670, PARP11, CHRAC1, ACER3, GMNN, SPDYE1, LSM5, VPS37A, MYNN, SCAF8, UBE2D3, TGFB3, NADK2, ZNF189, TP53BP2, RBBP8, PPHLN1,
TTBK2, TEKT3, ZFP30, RETSAT, HACE1, PHLDA1, UTP3, AGL, TTC32, NUFIP1, PCDH12, TCTN3, HOXD12, HMX2, SMC1A, MRPL13, IPO7, CD300LD-AS1, NACA, DNTTIP2, CIPC, FASTKD5, PDE7A, UPF3B, USP30,
YY1, DLGAP5, PTPRQ, BRIX1, RPP30, OR5H6, RPL23AP53, KIAA0586, LRP6, STOM, ZNF84, MOSPD2, KLF17, CCDC157, INCENP, ST13, ST3GAL6, ZNF486, TLR9, UTP18, FCAMR, RECQL5, RPL39L, PHF20, IQGAP3,
SDAD1, HIVEP1, RHOJ, SLCO6A1, FANCC, VEZF1, USP49, HBE1, ZNF235, CAPZA1, GNPDA2, TMEM245, FANCI, PTGS1, NRIP2, MARCHF8, ZNF830, MCCD1, ST13P1, SLC26A2, CRTC3, GIMAP7, OGA, CSNK1G1, SYTL1,
ZMYM5, SGK3, CDK12, SSH2, CELSR1, LILRA6, UACA, ADNP2, LRCH2, ATG3, SCN5A, PTH2R, TFB1M, COL9A1, YIPF5, CD1C, ETAA1, LRIG3, RGR, ZNF10, NEMF, ZNF800, POLE2, XPO4, CSTF2,
RFC4, LGALS3, ANP32D, DIS3, CD27, PDHX, STAM2, COQ9, ZNF133, DNASE2B, NR2E1, PTMA, EMSY, PTCD2, HEY1, PTX3, AKAP5, CEP20, MILR1, WNK1, OR2AG2, AURKB, MBD6, GUF1, SREBF1,
CPLANE1, PDCD10, SMN2, C5orf34, KPNB1, SP1, TIPIN, OTUD4, ZNF836, NLRP2, SLC25A18, KLK2, MMUT, KRT6C, UBE2Q2, PPIL4, UBR1, GPBP1, YY1P2, DLX6-AS1, ACP3, AJUBA, NTNG2, PRRC2C, CALHM2,
CDCA3, SP3, TRIM38, H3C6, DCP2, ERAP2, PCDHGC4, KBTBD2, WBP2NL, POLA1, PIMREG, KLHL23, H2AB2, MITD1, MYBL1, CCNE2, SKIC3, TOP2A, CCDC71, PKMYT1, TICRR, RBM12, CWC27, HEMK1, GOLGA8A,
NPAT, TCERG1, LRRC70, NPM1P39, LOC646626, PSIP1, ERP44, ARL13B, CEP95, MACROH2A1, ZNF318, PPARD, CYP7A1, THADA, ARHGAP18, KIF11, LOC100288788, H1-4, H2BC9, ODR4, ZNF660, SNX9, LOC554174, THBS3, DOK2,
USP48, FOLH1, NLGN4X, RFWD3, PRTFDC1, PCMTD1, ETV5, VGLL3, ACAD11, PPP1R13L, GOLGA6L5P, H2BC10, GJB7, ZNF799, MAPK1IP1L, UBE2G2, CREBZF, C11orf58, AIF1L, CYP4V2, ENO4, LAMTOR3, MEX3B, GPATCH2, SF3B4,
SORBS2, GFRA4, H3C7, NEK2, KIAA1586, C4orf46, RIMKLB, LOC338667, H2BC7, KIF18A, SYF2, ZMYM2, RAB37, CD99P1, H4C16, METTL4, CDKN2C, CLN6

Set: outer SZ in caudal midinferior temporal cortex (area TF)
